Disease: congenital nongoitrous hypothyroidism 5
Species: Mus musculus
Database: Alliance of Genome Resources disease annotations
Description: A congenital hypothyroidism that has material basis in heterozygous mutation in the NKX2-5 gene on chromosome 5q35.
Identifier: DOID:0070125
Synonyms: CHNG5
Parent terms: is a autosomal dominant disease; is a Congenital Nongoitrous Hypothyroidism
Evidence codes: IEA electronic annotation

Associated genes (1):
- Nkx2-5 (NK2 homeobox 5): implicated via orthology, IEA based on NKX2-5 (Hsa)
